Organism: Homo sapiens
Source: GenCC gene-disease validity submissions

Genes (1):
- RAC2 (Rac family small GTPase 2): moderate (autosomal dominant, Ambry Genetics); moderate (autosomal dominant, ClinGen) PMID:2189110 PMID:10758162; strong (autosomal dominant, Labcorp Genetics (formerly Invitae)) PMID:10758162 PMID:10961859; supportive (unknown, Orphanet) PMID:10758162; 1 more

Disease: neutrophil immunodeficiency syndrome
Identifier: MONDO:0011988
